Organism: Macaca mulatta
Source: Gene Ontology annotations
Aspect: molecular function
Evidence codes: IBA biological aspect of ancestor; IEA electronic annotation

Genes annotated directly (1):
- UROC1: enables, IBA; IEA

GO term: urocanate hydratase activity
Catalysis of the reaction: 4-imidazolone-5-propanoate + H+ = trans-urocanate + H2O.
Identifier: GO:0016153
Parent terms: is a hydro-lyase activity
